Therapeutic Target Database, clinical trial target

Drugs by highest clinical status
Phase 2: PT2385 (inhibitor)
Phase 1: ARO-HIF2
Investigative: ISIS 222041; ISIS 222035; ISIS 222039; ISIS 222001; ISIS 222043

Function: Transcription factor involved in the induction of oxygen regulated genes. Heterodimerizes with ARNT; heterodimer binds to core DNA sequence 5'-TACGTG-3' within the hypoxia response element (HRE) of target gene promoters (By similarity). Regulates the vascular endothelial growth factor (VEGF) expression and seems to be implicated in the development of blood vessels and the tubular system of lung. May also play a role in the formation of the endothelium that gives rise to the blood brain barrier. Potent activator of the Tie-2 tyrosine kinase expression. Activation requires recruitment of transcriptional coactivators such as CREBBP and probably EP300. Interaction with redox regulatory protein APEX seems to activate CTAD (By similarity).
Class: mRNA target
Synonyms: PASD2 mRNA; PAS domain-containing protein 2 mRNA; Member of PAS protein 2 mRNA; MOP2 mRNA; Hypoxia-inducible factor 2-alpha mRNA; HLF mRNA; HIF2A mRNA; HIF2-alpha mRNA; HIF-2-alpha mRNA; HIF-1-alpha-like factor mRNA; Endothelial PAS domain-containing protein 1 mRNA; EPAS-1 mRNA; Class E basic helix-loop-helix protein 73 mRNA; Basic-helix-loop-helix-PAS protein MOP2 mRNA; BHLHE73 mRNA
Gene: EPAS1
Target: HIF2-alpha messenger RNA (EPAS1 mRNA)
